# SNU-1

Organism: Homo sapiens
Source: Harmonizome dataset Klijn et al., Nat. Biotechnol., 2015 Cell Line Gene Expression Profiles
Set type: cell line
Association: gene-cell line associations by differential expression of gene across cell lines
Measurement: gene expression by RNA-seq

disease: gastric carcinoma (Cell Line Ontology, CLO_0009094)

High expression (1102):
ARL2BP, MINDY2, RNF145, CITED2, SPRY2, ADAM10, EBNA1BP2, AHCYL2, GCNT1, FOXRED2, PWWP2A, MYO5C, TAOK1, LIX1L, HJURP, BNIP3, DENND2D, SYCE2, TGFBR3, SPRY1, CPED1, TJP1, KLF3, GZF1, NFE2L2,
SAMD1, SMNDC1, RBL1, NET1, MMS22L, STRIP2, STAG3, VCL, KIF4B, TMEM65, GYS1, RBM8A, CPNE2, SSBP2, ASIP, SREK1IP1, EML4, CRPPA, FOXP1, KCTD6, AFG2A, PLLP, FABP6, PAQR3, IER5L,
LOC100506248, ARL4C, SLC35G1, RHOA, CFAP57, PPM1L, PREPL, DUSP4, KIF11, IFIT5, STAM2, ENTPD6, SPRY4, C22orf15, APOBEC3A, KLF2, TEX19, TEX14, CNOT6L, SLC41A1, ZNF658, SPR, APOBEC3B, CD47, ARHGAP11A,
AMOTL2, UNC13A, TNRC6B, HNRNPA3, EIF4E, SNORD17, PBK, DOCK1, GNRHR2, FAM91A1, CASTOR3P, APPL1, ZNF641, CSNK2A1, PRPS2, KLF3-AS1, NDRG3, SOX9, SMC3, FASTKD5, ITGA10, CHCHD10, ALDOA, SLC25A41, TLE2,
ZC3HAV1L, CBFB, CACNB4, ALDH3A2, DGKE, RABL2A, GNAL, TMEM106C, TRERF1, MIR573, CATSPER3, ATP8B5P, PIAS3, SLC27A1, KBTBD6, NUSAP1, SNORD34, ZNF438, RSPRY1, PLAC8L1, NUDT9, CBX7, ABCA17P, HSPA4L, BUB1B,
ID3, FHAD1, CDCA2, CSNK2A3, ONECUT2, CBX6, SLC16A14, RABL3, KCNE2, SPIN2A, COMMD7, EVI5, ZSCAN5B, CORT, RPSAP9, PGK1, HMGXB4, LOC100506124, PRDX2, MCCD1, BMP2K, DCUN1D4, MIR1226, CCNA2, ZEB1,
PLCE1, ATP5F1EP2, EXOC2, FZD4, SNORA7A, ACTMAP, ECT2, HDAC9, TRIM59, NRF1, RNF111, ZMYM1, BMPR1A, DEPDC1, ACOX2, MT-TQ, SDHAP1, NFAT5, RAB11A, LINC01963, MT-TI, MAP3K8, KNL1, NQO2, LOC100132731,
LOC100507346, NUDT8, SERPINE3, HK2, NIPA1, KIF28P, NANP, LOC100506730, SEC14L1P1, ASPNAT, SACK1D, ZNF442, PTCH1, GEMIN2P2, SMARCD3, CCDC162P, ZNF483, SYNGR3, DHRS4L1, DRD4, GLIDR, MYEOV, HNRNPA3P1, THOC3, POFUT4,
SERPINB1, CAMK1, BSX, RAD9B, PIMREG, PEX11B, NBPF8, CIMIP7, SCD5, NXT1, LINC00641, TMEM107, CORIN, ARL5A, KANK1, TOB1, IFT54, LYG1, GPATCH8, NUS1, SNORD67, PMS2CL, GPD2, SNORD24, PTMA,
KIF20A, PDGFC, FBXO9, DCAF13P3, MIR630, ECT2L, POMK, RAB27B, CFAP53, MKI67, SNORD118, AOC2, NPAS2, WHAMMP3, ZNG1F, GINS1, AMIGO1, SNORA51, FOXP3, SNORD1A, ATP2A1, RBM12, LNPK, HTRA2, ZNF264,
POTEF, RUFY2, TMSB4X, DCP1A, CKAP2, MSL3B, CDPF1, TXNL1, KIF5B, AOC3, USP46, DPH3P1, BNIP3L, SNORD119, PIAS1, ENO2, STX2, PIGX, FAM216A, SEPTIN11, KLHL11, NTN1, PEX3, MCUB, EIF1B-AS1,
MPPE1, ESCO2, NBEA, MAP3K15, GCFC2, TYMS, TNFSF9, PPP5D1P, LOC143188, BPNT2, SAPCD2, MAPDA, S100A4, BLTP3B, GUCA1B, OPA1, C2orf69, EXOSC9, RIMKLA, RNF138P1, TM2D1, ALDOC, LDHAL6A, ARRDC2, ASB14,
H2AC20, NUP58, MIR1178, PDE12, MISO1, CCDC121, LDHD, LRRC58, STAG1, TTC3P1, CALM2, DOCK7, ATP6V0E2-AS1, TACR2, MORF4L2-AS1, LOC113230, LOXL3, SSX2IP, SLC3A1, TPI1, ANKMY2, ZCWPW1, KLF4, SHISAL2B, NTMT1,
PTMS, POLH, NAAA, RPL23AP53, MED12L, SPEF1, CNNM2, TSLIG3B, LOC390806, LOC100506562, EGLN1, SNORD110, ZNF546, CPOX, LOC283588, ZKSCAN8P1, SF3B3, GADD45B, ZNF678, ZNF484, INPP1, FOSB, PDHB, KANK3, HEXIM2,
CERT1, SNORD36A, TLE6, PLCL2, HSD17B11, LDHA, MXI1, CSPG5, MFSD6, SNORD86, RAPGEF6, SNORD18B, APMAP, SLC25A23, DUSP6, ACOT7, TAS2R5, LCLAT1, PRSS36, DHRS2, ZNF563, DNMT3B, GPLD1, MIR1244-2, ZXDA,
ASMTL-AS1, PIGZ, ZNF219, RTF1, MIR4754, SEPTIN5, PDCL3, SNORA71B, ZNF561, RABEP1, CEP19, MIR570, UHMK1, POLR3F, EEF1A1, ENOSF1, LOC389765, BCKDK, PTPRU, PYGB, PCBP1-AS1, SNORD4B, MYLK2, PDE4B, SESN1,
QKI, B4GALT5, EIF2S2, LEPROTL1, NFIA, IGFALS, LOC100288637, SPRYD7, NLRC4, WASHC2C, LOC100506472, ZMYND12, BTBD1, ZNG1A, CELA2B, KLHL35, SRRM2-AS1, GOLGA2P7, APOOL, ABHD12, C11orf16, GAMT, DTD1, NLRP9, WDR7,
ZMYND8, QNG1, CDS2, SZRD1, METTL2B, GTF2A1, STRN3, CMA1, DBIL5P, POLR3GL, PHPT1, SNORD103B, CTDSP2, MIR600, SEPT5-GP1BB, C18orf54, DCTN6, HERC3, VLDLR, BAMBI, ATOH8, FOXK1, REEP1, CLASP2, ZNF718,
NFIL3, ERCC6L2, FUBP1, ZNF143, HNRNPA1P10, ZNF217, ZNF833P, MIR4657, AFG1L, LOC649330, INSIG2, CEPT1, ASPRV1, HNRNPCL1, NAB1, COX7A1, GNRHR, CLIP1, DIAPH3, LRP10, ASMTL, LOC646999, CCDC62, TRIM23, JAK2,
PGM5P2, POLR2L, UBE2K, PKM, DDHD1, LRRC74BNL, PRKACA, SLC5A3, FAM114A1, PJA2, NLGN2, POLN, LOC100335030, UBE2C, MPHOSPH9, HOOK3, GLI1, SLC25A17, LOC100293044, NEIL2, RPRD1A, ELOVL1, APOBEC3D, GNL2, TASOR2,
SNORD20, MMGT1, ZNF160, ZNF713, N4BP2L2-IT2, NCKIPSD, ZNF462, CD160, LOC440300, CDC20, SNRNP48, HASPIN, LINC00852, WTIP, SMIM45, DNAJB14, NETO2, KDM3A, BRME1, CCSAP, ACADSB, TPX2, SENP1, LILRB3, FAM162A,
BTBD18, SNORD58A, GAPDH, LRTM3, NMD3, CCDC175, LOC100287944, IDI2, WDR38, MIR4271, ZNF709, RACGAP1, APAF1, ZNF638-IT1, ZNF391, MCM9, PDK1, ZNF584, SGO1, PSIP1, SNORA27, SHCBP1, KDM4D, MGC16142, GYG1,
ACSBG1, CDKN3, MIR4701, PAFAH1B1, ZNF343, GP1BA, CARNMT1, HDHD5, USP13, FOXC1, STBD1, CNTD1, SUGT1P3, SNORD12C, XPO4, GPHN, PRO0611, GSPT2, RAB11FIP2, ACYP2, FBXO48, MAK, GPR3, SNORD42B, EFCAB11,
ARPP19, FAM234B, CIART, NPHP3-AS1, GRSF1, RHBDD1, EFNA5, MIR1279, SNORD46, KIAA1143, LOC100507437, DCTN1-AS1, TOMM22, TSTD3P, AUH, DRAM1, HAUS6, UQCC1, FAM47E-STBD1, NDUFAF2, MICAL2, INTS2, SNORD35A, B3GLCT, SMO,
ZNF490, DDAH1, NDUFB10, TYMSOS, ADGRG4, MIR4695, ECI2, FTH1P3, LOC642423, SNORD75, TMPO, IRF2BP2, ALKBH6, PLXNA1, NPFF, RFK, LOC100652999, GPR62, TAF9, LINC01011, RRAGD, AP4E1, LINC00987, NOMO1, SNORD38A,
BRMS1L, SPOPL, RRM2, CSE1L, DIPK2A, ARL6, LCORL, PRELID3B, LOC100130691, NHLH1, RPL22L1, MIR324, TFAP2A, CEBPZOS, ETV5, MESP1, MRPL39, GRPEL2, ZNF367, SNORD36B, DARS1, RBM26-AS1, RAD51C, NKIRAS1, ZNF70,
SPATS2L, EEF1AKMT3, DNAJC28, CIMIP2B, CRYBB2P1, SNORA3B, HNRNPK, ZNF557, SATL1, SNORD14B, XXYLT1, ZCCHC24, APOBEC3C, YWHAEP1, S100A5, SNORD102, LOC81691, SYDE1, ASIC1, RBSN, NDE1, NOMO2, TMED7, HERC2P10, ETFBKMT,
ABHD6, MIR106B, MRPL1, LATS2, DLAT, RMP64, ZNF169, CHAC2, FZD2, C2orf92, REST, ZBTB21, SNORA71A, SPC24, CAPN7, HECA, TCAIM, B3GALNT2, PIH1D2, KDELR3, HEXIM1, MYH11, BUB1, TCF4, SNORD21,
RBM26, ZNF799, ARL13A, GSTM1, GPR146, ZNF653, SNX3, MAP6D1, GRPEL1, NPIPB3, TEX56P, SLC4A1, FOXN2, LOC648771, SPAG5, NLGN3, GNAQ, KHDRBS1, ASCC3, CHSY1, LOC100130157, CIMIP2A, LCMT2, NSMCE3, SDHAP2,
NPIPB5, PFKM, GNAT2, CDK1, RILPL1, SNORD18C, PIERCE1, CNTLN, ZFP1, GTF3C6, VPS16, FBXO45, PAK2, PARD6G, TP53TG5, TMED6, NF1, CYB5B, FUCA2, ZNF562, GMEB1, SRSF6, RPL23A, FLJ44635, DOCK3,
SLC5A4, RPS6KA3, ASB6, ANP32CP, RAET1K, TYW3, EEF1G, PRR7-AS1, SLC10A5, NKAPP1, AURKA, OSBPL1A, ABI2, TACC2, MZT1, USF3, POM121C, HES1, ALDH5A1, LOC100130856, RANGRF, NR2C1, SLC25A35, ACRV1, SNORD42A,
ABCA2, CKAP2L, SNORD57, ALMS1P1, FBXO11, TECTA, INE2, PRX, KIF14, KLHL8, CALM1, PRC1-AS1, FAM151B, ARHGAP11B, PER2, TLL2, C3orf62, PSRC1, LMCD1, GGN, LCOR, CAMTA1, FAM199X, SPCS2, EEIG2,
SNORD103A, ZFP91, HSPB1, CDC7, MCIDAS, DRP2, RBM43, STX8, USP47, LOC100507564, ATP7B, WNT10B, COLEC11, ESD, GNG10, ANKRD36B, KIAA0232, LINC00310, ZSCAN20, PDK3, TOMM20L, LARS2, QRICH2, MAPT, RBBP9,
CPT1A, PPP4R2, RBMXL1, MDH1B, ATXN7, LYSMD2, FXN, RGS5, PPP2R2A, C8orf58, RC3H2, C16orf46, SLC26A4, DDB2, BTG3, PIP4P2, MRPL42, P2RX6, PA2G4, KCNIP4, SETD7, LOC100129550, SMAD6, DNLZ, NPIPA5,
LRGUK, CRYBG3, PTTG1, RAB6B, SNORA48, IFITM2, CDC40, LIN9, CLEC4A, ELOVL6, NPIPB4, PCDH12, RPL19P12, FAM13A-AS1, PTPRA, ALDH8A1, SENP8, DOK4, METTL2A, VMA21, THBS4, GTF2H2C, TMEM81, ADAM32, ZNF460,
BCLAF1, ADNP2, SNORA66, TIMM21, MSRA, LOC286437, CELF6, WWOX, LOC100129215, RPS23, SNORA31, SNORA41, LOC284023, RPL23AP7, REEP4, SLC18A2, TNFRSF10B, SLAIN2, NACA4P, LPCAT1, KRAS, LNPEP, KAZALD1, ADAMTSL5, PAX6,
CENPE, HSPA12B, SNORD19B, WHAMMP1, CACNA2D2, PROX2, BTNL9, INVS, SLC35D1, HIGD1A, TEKT4P2, TRAK1, SNORD16, SNORD89, PA2G4P4, LIN52, DENND5A, MSH4, FPGT-TNNI3K, DRAM2, HP1BP3, SNORD26, RBM3, SNORD4A, USP16,
FTO, MASTL, AURKC, ZKSCAN2, SNORD36C, GPR75, SKIDA1, TPRKB, PSMD1, PTCHD3P1, TTLL13, GPR162, SLC13A4, LOC645513, LOC284600, C5orf34, NEMP1, NCAPD3, DCK, PTCD3, SNORD12B, CHURC1, KLHL10, ZNF430, NPHP1,
PURA, HIGD1B, MYH3, SNORD45C, MIR1244-1, FOXO3B, MIR555, PHIP, FRA10AC1, AK4, SLX1A, ZNF333, USP50, DCAF4L1, VPS37D, SNORA62, MYO5A, ZNF443, NRSN2, ABHD14A, ALG9, PPP3R1, MIR4469, TMX1, FBXO22-AS1,
CERS6, ERICH6, MOB4, NFIC, MAPK1IP1L, GHRL, TRIM54, CCNB2, AQP6, SMAD5, SNX7, MIR3682, ZBED3-AS1, TK2, PDCD6IP, GSPT1, PRC1, CATSPER2P1, ST7-AS2, LOC344967, TNFRSF10C, YWHAE, CCNT1, ZNF121, EFCAB12,
DPP7, RABGGTB, PET117, CEP120, PLK4, RALGDS, UBXN2A, SCAPER, NSUN3, SNORD55, ZNHIT6, LOC401127, NIN, EDEM1, GTF2IRD2P1, USP27X, RNGTT, C17orf58, ZXDB, TTK, APRG1, AGPS, AEBP2, ATE1OSP, ZNF599,
LOC284837, NDUFAF5, SMG1P2, TMEM158, PHLPP2, ING1, DDX46, OSGEPL1, TMEM38B, DYNLL1, MIR762, ASB8, LRRC37A4P, CCNG1, NOP56, COLQ, TAF4, SCAMP1, CNIH1, RNF215, AOX2P, SNORD60, DTWD2, PAICS, GAS2L3,
SNORA44, API5, HFE, RPL23AP64, SETX, CLCC1, TOR1AIP2, FAM156A, DNAJC27, FDXR, NAPB, RHOBTB2, RPL7L1, ZNF771, SUZ12, ZNF738, CEP57L1, TROAP, PLBD1, ACADS, RPP38-DT, ATF7, ZNF286B, CUL5, ADAM11,
SRGAP2B, MIR4742, SLC30A3, SNORD14D, KCTD9, FIBP, MCMBP, ANP32B, MIR3176, C1orf174, DCP1B, TCF25, CTCF, TMEM18, POMGNT2, MTHFD1L, LINC01431, ANP32AP1, YAF2, LOC100652894, SMIM11, TERF2, TMEM17, GRHPR, TNFRSF13C,
SIM2, RPL26

Low expression (497):
TMEM53, GALK1, CLCN3, USP53, RGS14, JUNB, PRKCD, GLRX, FAM161A, NICN1, PLEKHA2, LOC100506753, LOC100506746, MGA, TRIB3, EXOC3L1, HNRNPUL2-BSCL2, PPP1R18, SQLE, KCNC4, UBXN8, ZNF575, SETD9, IAH1, SEC31A,
C8orf82, L3MBTL3, CEP41, SLC9A3, GLYR1, TMEM54, CDC42EP3, CCDC92, IKZF4, ZFTRAF1, CCDC163, ZNF518A, LRRCC1, SNHG33, ACP6, HIVEP1, DAPK2, TRAF1, CDK13, ZNF827, TBKBP1, PLCXD1, ARHGEF3, LITATS1, BLVRA,
P4HA2, MIDN, CAPN1, TIMM17B, TMEM185B, STX3, RIMS3, NPAS1, CEBPD, TMEM8B, ZNF140, S1PR2, IKZF2, LOC554206, PLCD1, MAPK11, GOSR2, HEATR4, SPMIP4, CCNO, KMO, STPG1, ADD3, LINC01465, SLC25A43,
GSN, IQCJ-SCHIP1, KIF3C, STS, JARID2, FMO5, DNM3, AGBL5, LOC399900, LINC01176, OSBPL9, PLP2, FAH, ARID1B, CSPG4, SLC38A10, CDK6, TMEM102, PLXNA3, FLNA, PHF11, FGF11, CERCAM, GCA, SHF,
OSBPL7, NLRX1, CABLES1, ATP9A, LIMA1, TRAF3IP2, SKIL, ZHX2, MAP3K9, FHL3, FCHSD1, NEU1, RNF32-DT, CA13, CSRP2, RHOBTB3, EIF4E3, ENKD1, TMEM106A, GSAP, DGKA, VDR, LINC00910, BATF2, RIOX1,
LAMC1, LITAF, NEK3, LRP12, GPR176, OTUB1, SLC38A1, SAMD13, RPP25, COL1A1, APH1B, NUP50-DT, SCHIP1, LINC00847, CEP126, UBE2E2, TMTC2, SFXN3, REM2, DENND3, IFIH1, PHLDB1, RCCD1, LOC100506985, PHLDB3,
HNRNPUL2, ARAP2, TRIM13, ZFP36, ARHGAP18, DLX4, KRCC1, PPP1R27, WWC3, ATG9B, ZDHHC2, PDLIM1, GCSAM, LRIF1, LEMD2, GSDMD, TUT1, ZMIZ2, ITPR3, JDP2, CYB5A, LOC100507258, USP43, NUDT19, SOCS1,
PM20D2, NOS3, ADIRF, ACHE, LACC1, CDCA7L, DRC12, EML2, MARCKS, DBN1, TMC6, C20orf144, ST20, SBNO2, RASSF3, OPTN, COG4, ZDHHC12, COL16A1, ZNF284, TNS3, STYXL1, FBRS, SLC9A3-OT1, AKAP6,
DNAH11, SLC36A4, ARHGEF1, AK7, MICAL1, STAT5A, H2AC6, PAWR, MORC4, CDC42BPG, IGSF8, MED25, ADIRF-AS1, ARHGEF37, PLEKHH2, UAP1L1, ARMCX3, ORAI2, GRB10, UBE2L6, SLC35F2, SLC22A20P, ZNF605, DDX27, MBNL3,
LOC100288152, EHD4, FAM107B, ADGRE5, RCAN3, PER3, THRA, LTBP3, PARP10, RALGPS2, PRICKLE1, F11R, FNBP1L, MAP3K21, ANXA5, CIMAP1B, LOC100507283, GMIP, AGA, MLLT11, SH2D3C, SUSD1, ARTN, RELL2, DDX49,
PAQR8, PRSS27, NES, KCNJ5-AS1, UNC45A, ABCA12, LETM2, TYSND1, MAPKAPK5, DNAJC4, G6PD, DTX3, BSCL2, TGFB3, ATP2A3, ZFP69, IFI30, DBNDD1, NDRG4, KIFC2, DDR1, TTC13, SEL1L3, GOLGA2P5, SLC35A2,
CMBL, DNAI4, PROCA1, NHSL3, SCN8A, RHBDF2, ACSS1, ADSS2, CAPN11, NDUFC2-KCTD14, DLG3, MCL1, ADHFE1, MAGI2, TNFSF13B, MXRA7, PSME4, MID1IP1, TBX6, L3MBTL1, JAG1, TTC23L, TRIM6, PRXL2A, PSMC4,
SRC, SWAP70, ADM, STXBP2, ZNF296, VASN, MLH1, LMO7, SPTBN2, FLAD1, RARG, TNFRSF10A, PPP4C, MICOS10-NBL1, SGK1, ST20-AS1, CTNNBIP1, PLEKHA5, ZFP69B, PRRG4, RNF135, NUAK1, DOCK9, PGAP2, AMT,
ZNF516, CXCR5, MIR3936HG, OXR1, TOP1P1, RIT1, SLC7A8, ATP2B4, SLC22A4, LRFN4, OSBPL10, MUC12, TMSB10, CBR3, MYLK-AS1, CORO1A, ZNF649, ABCF3, BCAM, RAB3D, GBP1, SAP30BP, NMB, LAMA2, TCN2,
ADCY4, AMOTL1, HDAC4, EDEM3, ULK2, TNFAIP2, AVL9, RAB42, H1-0, SEMA4B, HPCA, MIR635, PERM1, KIAA1217, HELZ2, TNFRSF10A-DT, ELFN2, NMRK1, MYLK4, PCNX2, NRM, ANXA2P2, PEX6, UTP25, KLF7,
RNF7, OTULINL, SH3BP1, TUBA4A, HLA-L, LOC728743, VPS25, ST7-OT4, RUNX2, OPN3, PICK1, LAMP3, AQP3, XRCC1, C2orf15, RNF44, SYNE1, COL5A2, FAM117A, DDAH2, ZC3H6, LOC728975, SMC6, LURAP1L, VGF,
SDC4, SNX33, HTATIP2, ABCC10, CFAP221, LRRC8E, TES, KDM5B, ANO7, STC2, IL4R, CCDC120, AMMECR1, PCOLCE, ATXN7L3B, HOXB3, CCDC152, ZNF772, PSD4, DNAAF9, PSMB8, TDRD7, ZC3H18, IGFBP6, ZNF155,
AP1G2, SCRN1, DUSP10, KCTD12, BCL2L13, SAMD9, TESMIN, ANXA2, DENND2C, NDUFC2, PHLDB2, GRID2IP, EVL, C11orf68, STON2, FLJ42351, TRIM28, MMP11, AP5Z1, DMTN, TPRA1, TMCC3, TRIB2, POLR2B, ALCAM,
CBS, IRF5, SMPDL3B, ZNF514, GUSBP2, TJP2, TRPS1, TGFBR2, RASD2, SYNJ2, TMEM151A, KLC4, F2R, SH2D5, HECTD3, NIPAL3, AHR, SDCCAG8, BRWD3, ASS1, VPS35L, VAT1, BAIAP2L1, TGFB1, CLCN7,
NFIB, TNFSF12-TNFSF13, IGF2BP3, DHRS12, ARHGAP23, FAXC, THAP10, TEAD2, SLC16A3, TUBGCP2, SMIM30, PANX2, EXPH5, CADPS2, STEAP2, FKBP3, MOB3B, HAP1, ACE, VCP, SERINC2, GAB2
